Organism: Mus musculus
Source: Alliance of Genome Resources curated wild-type expression (part 2 of 2)
Aspect: anatomical structure
Further genes annotated only to more specific terms: 4579

Genes expressed here, continued:
- Kdm1b: (TS22, RNA in situ) PMID:14681479
- Kif11: (TS22, RNA in situ) PMID:14681479
- Kif15: (TS22, RNA in situ) PMID:14681479
- Kif4: (TS22, RNA in situ) PMID:14681479
- Kif5b: (TS22, RNA in situ) PMID:14681479
- Kifc1: (TS22, RNA in situ) PMID:14681479
- Kifc5b: (TS22, RNA in situ) PMID:14681479
- Kit: (TS22, RNA in situ) PMID:14681479
- Kitl: (TS22, RNA in situ) PMID:14681479
- Kmt2e: (TS22, RNA in situ) PMID:14681479
- Kmt5c: (TS22, RNA in situ) PMID:14681479
- Kpna2: (TS22, RNA in situ) PMID:14681479
- Kpna4 (karyopherin subunit alpha 4): (TS22, RNA in situ) PMID:14681479
- Kremen1: (TS22, RNA in situ) PMID:14681479
- Kyat1: (TS22, RNA in situ) PMID:14681479
- Lamc1: (TS22, RNA in situ) PMID:14681479
- Lancl1: (TS22, RNA in situ) PMID:14681479
- Lap3: (TS22, RNA in situ) PMID:14681479
- Ldha: (TS22, RNA in situ) PMID:14681479
- Ldhb: (TS22, RNA in situ) PMID:14681479
- Ldhc: (TS22, RNA in situ) PMID:14681479
- Lef1: (TS27, RNA in situ) PMID:8223271; (TS22, RNA in situ) PMID:14681479
- Lhx3: (TS22, RNA in situ) PMID:14681479
- Lhx4: (TS22, RNA in situ) PMID:14681479
- Lhx9: (TS22, RNA in situ) PMID:14681479
- Lig1: (TS22, RNA in situ) PMID:14681479
- Lipa: (TS28, RNA in situ) PMID:8725147
- Lipg: (TS22, RNA in situ) PMID:14681479
- Lix1: (TS22, RNA in situ) PMID:14681479
- Lmo2: (TS22, RNA in situ) PMID:14681479
- Lpcat3: (TS22, RNA in situ) PMID:14681479
- Lrp6: (TS22, RNA in situ) PMID:14681479
- Lsamp: (TS22, RNA in situ) PMID:14681479
- Lss: (TS22, RNA in situ) PMID:14681479
- Lta4h: (TS22, RNA in situ) PMID:14681479
- Macroh2a1: (TS22, RNA in situ) PMID:14681479
- Mafb: (TS28, northern) PMID:9256349
- Mageh1: (TS22, RNA in situ) PMID:14681479
- Man1a2: (TS22, RNA in situ) PMID:14681479
- Man2b1: (TS22, RNA in situ) PMID:14681479
- Manba: (TS22, RNA in situ) PMID:14681479
- Mansc1: (TS22, RNA in situ) PMID:14681479
- Maoa: (TS22, RNA in situ) PMID:14681479
- Maob: (TS22, RNA in situ) PMID:14681479
- Map2k1: (TS22, RNA in situ) PMID:14681479
- Map2k2: (TS22, RNA in situ) PMID:14681479
- Map2k3: (TS22, RNA in situ) PMID:14681479
- Map2k4: (TS22, RNA in situ) PMID:14681479
- Map3k2 (mitogen-activated protein kinase kinase kinase 2): (TS22, RNA in situ) PMID:14681479
- Map3k5 (mitogen-activated protein kinase kinase kinase 5): (TS22, RNA in situ) PMID:14681479
- Map4k3: (TS22, RNA in situ) PMID:14681479
- Mapk1: (TS22, RNA in situ) PMID:14681479
- Mapk3: (TS22, RNA in situ) PMID:14681479
- Mapk6 (mitogen-activated protein kinase 6): (TS22, RNA in situ) PMID:14681479
- Mapk8ip2: (TS22, RNA in situ) PMID:14681479
- Marcksl1: (TS22, RNA in situ) PMID:14681479
- Mars1: (TS22, RNA in situ) PMID:14681479
- Mau2: (TS22, RNA in situ) PMID:14681479
- Maz: (TS22, RNA in situ) PMID:14681479
- Mccc1: (TS22, RNA in situ) PMID:14681479
- Mcm5: (TS22, RNA in situ) PMID:14681479
- Mcm7: (TS22, RNA in situ) PMID:14681479
- Mdh1: (TS22, RNA in situ) PMID:14681479
- Mdh2: (TS22, RNA in situ) PMID:14681479
- Mdk: (TS22, RNA in situ) PMID:14681479
- Me2: (TS22, RNA in situ) PMID:14681479
- Mecom: (TS22, RNA in situ) PMID:14681479
- Med14: (TS22, RNA in situ) PMID:14681479
- Mef2c: (TS22, RNA in situ) PMID:14681479
- Meis2: (TS22, RNA in situ) PMID:14681479
- Melk: (TS22, RNA in situ) PMID:14681479
- Memo1: (TS22, RNA in situ) PMID:14681479
- Mettl6: (TS22, RNA in situ) PMID:14681479
- Mfng: (TS22, RNA in situ) PMID:14681479
- Mgat2: (TS22, RNA in situ) PMID:14681479
- Mgat4a: (TS22, RNA in situ) PMID:14681479
- Mgst3: (TS22, RNA in situ) PMID:14681479
- Mid2: (TS22, RNA in situ) PMID:14681479
- Mif: (TS22, RNA in situ) PMID:14681479
- Minpp1 (multiple inositol polyphosphate histidine phosphatase 1): (TS22, RNA in situ) PMID:14681479
- Mis18a: (TS22, RNA in situ) PMID:14681479
- Mki67: (TS22, RNA in situ) PMID:14681479; (TS22, immunohistochemistry) PMID:27623309
- Mknk1: (TS22, RNA in situ) PMID:14681479
- Mlycd: (TS22, RNA in situ) PMID:14681479
- Mmp15: (TS22, RNA in situ) PMID:14681479
- Mpo (myeloperoxidase): (TS22, RNA in situ) PMID:14681479
- Msmo1: (TS22, RNA in situ) PMID:14681479
- Msto1: (TS22, RNA in situ) PMID:14681479
- mt-Atp6: (TS22, RNA in situ) PMID:14681479
- mt-Co3: (TS22, RNA in situ) PMID:14681479
- Mtap: (TS22, RNA in situ) PMID:14681479
- Mtf2: (TS22, RNA in situ) PMID:14681479
- Mthfd1: (TS22, RNA in situ) PMID:14681479
- Mthfd1l: (TS22, RNA in situ) PMID:14681479
- Mthfd2: (TS22, RNA in situ) PMID:14681479
- Mthfs: (TS22, RNA in situ) PMID:14681479
- Mthfsl: (TS22, RNA in situ) PMID:14681479
- Mtmr1: (TS22, RNA in situ) PMID:14681479
- Mtpn (myotrophin): (TS22, RNA in situ) PMID:14681479
- Mvk: (TS22, RNA in situ) PMID:14681479
- Mxd1: (TS22, RNA in situ) PMID:14681479
- Myb: (TS22, RNA in situ) PMID:14681479
- Mybbp1a: (TS22, RNA in situ) PMID:14681479
- Mylip: (TS22, RNA in situ) PMID:14681479
- Nampt: (TS22, RNA in situ) PMID:14681479
- Nars1: (TS22, RNA in situ) PMID:14681479
- Ncf1: (TS22, RNA in situ) PMID:14681479
- Ncoa6 (nuclear receptor coactivator 6): (TS22, RNA in situ) PMID:14681479
- Ncor1 (nuclear receptor co-repressor 1): (TS22, RNA in situ) PMID:14681479
- Ndn: (TS22, RNA in situ) PMID:14681479
- Ndufa1: (TS22, RNA in situ) PMID:14681479
- Ndufa10: (TS22, RNA in situ) PMID:14681479
- Ndufa12: (TS22, RNA in situ) PMID:14681479
- Ndufa13: (TS22, RNA in situ) PMID:14681479
- Ndufa2: (TS22, RNA in situ) PMID:14681479
- Ndufa5: (TS22, RNA in situ) PMID:14681479
- Ndufa6: (TS22, RNA in situ) PMID:14681479
- Ndufa9: (TS22, RNA in situ) PMID:14681479
- Ndufab1: (TS22, RNA in situ) PMID:14681479
- Ndufb10: (TS22, RNA in situ) PMID:14681479
- Ndufb3: (TS22, RNA in situ) PMID:14681479
- Ndufb7: (TS22, RNA in situ) PMID:14681479
- Ndufb8: (TS22, RNA in situ) PMID:14681479
- Ndufb9: (TS22, RNA in situ) PMID:14681479
- Ndufs1: (TS22, RNA in situ) PMID:14681479
- Ndufs2: (TS22, RNA in situ) PMID:14681479
- Ndufs3: (TS22, RNA in situ) PMID:14681479
- Ndufs4: (TS22, RNA in situ) PMID:14681479
- Ndufs5: (TS22, RNA in situ) PMID:14681479
- Ndufs7: (TS22, RNA in situ) PMID:14681479
- Negr1: (TS22, RNA in situ) PMID:14681479
- Nek6 (NIMA (never in mitosis gene a)-related expressed kinase 6): (TS22, RNA in situ) PMID:14681479
- Nek7 (NIMA (never in mitosis gene a)-related expressed kinase 7): (TS22, RNA in situ) PMID:14681479
- Neo1: (TS22, RNA in situ) PMID:14681479
- Nf2: (TS22, RNA in situ) PMID:14681479
- Nfe2l2: (TS22, RNA in situ) PMID:14681479
- Nfia: (TS22, RNA in situ) PMID:14681479
- Nfix: (TS22, RNA in situ) PMID:14681479
- Nfkb1: (TS22, RNA in situ) PMID:14681479
- Nfrkb: (TS22, RNA in situ) PMID:14681479
- Nfs1 (nitrogen fixation gene 1 (S. cerevisiae)): (TS22, RNA in situ) PMID:14681479
- Ngfr: (TS22, RNA in situ) PMID:14681479
- Nkx2-4: (TS22, RNA in situ) PMID:14681479
- Nkx2-5: (TS22, RNA in situ) PMID:14681479; (TS20, RNA in situ) PMID:9895330
- Nkx3-2: (TS22, RNA in situ) PMID:14681479
- Nme1: (TS22, RNA in situ) PMID:14681479
- Nme2: (TS22, RNA in situ) PMID:14681479
- Nme6: (TS22, RNA in situ) PMID:14681479
- Nme7: (TS22, RNA in situ) PMID:14681479
- Nmnat3: (TS22, RNA in situ) PMID:14681479
- Notch3: (TS22, RNA in situ) PMID:14681479
- Npepps: (TS22, RNA in situ) PMID:14681479
- Npr1: (TS22, RNA in situ) PMID:14681479
- Npr2: (TS22, RNA in situ) PMID:14681479
- Nr1d2: (TS22, RNA in situ) PMID:14681479
- Nr2f2: (TS22, RNA in situ) PMID:14681479
- Nr2f6: (TS22, RNA in situ) PMID:14681479
- Nr5a1: (TS22, RNA in situ) PMID:14681479
- Nrcam: (TS22, RNA in situ) PMID:14681479
- Nrip1: (TS22, RNA in situ) PMID:14681479
- Nsd2: (TS22, RNA in situ) PMID:14681479
- Nsf (N-ethylmaleimide sensitive fusion protein): (TS22, RNA in situ) PMID:14681479
- Nt5c3: (TS22, RNA in situ) PMID:14681479
- Ntan1: (TS22, RNA in situ) PMID:14681479
- Ntm: (TS22, RNA in situ) PMID:14681479
- Nudc: (TS22, RNA in situ) PMID:14681479
- Nudt2: (TS22, RNA in situ) PMID:14681479
- Nudt21: (TS22, RNA in situ) PMID:14681479
- Nudt5: (TS22, RNA in situ) PMID:14681479
- Nuf2: (TS22, RNA in situ) PMID:14681479
- Oat: (TS22, RNA in situ) PMID:14681479
- Ocln: (TS22, RNA in situ) PMID:14681479
- Odc1: (TS22, RNA in situ) PMID:14681479
- Ogdh: (TS22, RNA in situ) PMID:14681479
- Ogt: (TS22, RNA in situ) PMID:14681479
- Os9: (TS22, RNA in situ) PMID:14681479
- Otp: (TS22, RNA in situ) PMID:14681479
- Otulin: (TS21, knock-in reporter) PMID:27523608
- P4ha3: (TS22, RNA in situ) PMID:14681479
- Pafah1b1: (TS22, RNA in situ) PMID:14681479
- Pafah1b2: (TS22, RNA in situ) PMID:14681479
- Paics: (TS22, RNA in situ) PMID:14681479
- Pank1: (TS22, RNA in situ) PMID:14681479
- Pank4 (pantothenate kinase 4): (TS22, RNA in situ) PMID:14681479
- Papola: (TS22, RNA in situ) PMID:14681479
- Papss1: (TS22, RNA in situ) PMID:14681479
- Parva: (TS22, RNA in situ) PMID:14681479
- Parvb: (TS22, RNA in situ) PMID:14681479
- Parvg: (TS22, RNA in situ) PMID:14681479
- Patz1: (TS22, RNA in situ) PMID:14681479
- Paxbp1: (TS22, RNA in situ) PMID:14681479
- Pbk: (TS22, RNA in situ) PMID:14681479
- Pcbp3: (TS22, RNA in situ) PMID:14681479
- Pcca: (TS22, RNA in situ) PMID:14681479
- Pcdh17: (TS22, RNA in situ) PMID:14681479
- Pcdha: (TS22, RNA in situ) PMID:14681479
- Pcdhg: (TS22, RNA in situ) PMID:14681479
- Pck2: (TS22, RNA in situ) PMID:14681479
- Pcx: (TS22, RNA in situ) PMID:14681479
- Pcyt2: (TS22, RNA in situ) PMID:14681479
- Pde1a: (TS22, RNA in situ) PMID:14681479
- Pde2a: (TS28, immunohistochemistry) PMID:19506089; (TS22, RNA in situ) PMID:14681479
- Pde3a: (TS22, RNA in situ) PMID:14681479
- Pde3b: (TS22, RNA in situ) PMID:14681479
- Pde4b: (TS22, RNA in situ) PMID:14681479
- Pde4dip: (TS22, RNA in situ) PMID:14681479
- Pde5a: (TS22, RNA in situ) PMID:14681479
- Pde6d: (TS22, RNA in situ) PMID:14681479
- Pde7a: (TS22, RNA in situ) PMID:14681479
- Pde8b: (TS22, RNA in situ) PMID:14681479
- Pdgfra: (TS22, RNA in situ) PMID:14681479
- Pdha1: (TS22, RNA in situ) PMID:14681479
- Pdhb: (TS22, RNA in situ) PMID:14681479
- Pdk1: (TS22, RNA in situ) PMID:14681479
- Pdk3: (TS22, RNA in situ) PMID:14681479
- Pdpn: (TS24, immunohistochemistry) PMID:17628549
- Pds5a: (TS22, RNA in situ) PMID:14681479
- Pds5b: (TS22, RNA in situ) PMID:14681479
- Pdxk: (TS22, RNA in situ) PMID:14681479
- Pecam1: (TS24, immunohistochemistry) PMID:17628549
- Penk: (TS22, RNA in situ) PMID:14681479
- Pex14: (TS22, RNA in situ) PMID:14681479
- Pfkfb3 (6-phosphofructo-2-kinase/fructose-2,6-biphosphatase 3): (TS22, RNA in situ) PMID:14681479
- Pfkl: (TS22, RNA in situ) PMID:14681479
- Pgam1: (TS22, RNA in situ) PMID:14681479
- Pgam2: (TS22, RNA in situ) PMID:14681479
- Pgd: (TS22, RNA in situ) PMID:14681479
- Pgk1: (TS22, RNA in situ) PMID:14681479
- Pgls (6-phosphogluconolactonase): (TS22, RNA in situ) PMID:14681479
- Pglyrp2: (TS22, RNA in situ) PMID:14681479
- Pgrmc1: (TS22, RNA in situ) PMID:14681479
- Phb2: (TS22, RNA in situ) PMID:14681479
- Phc1: (TS22, RNA in situ) PMID:14681479
- Phf2: (TS22, RNA in situ) PMID:14681479
- Phgdh (3-phosphoglycerate dehydrogenase): (TS22, RNA in situ) PMID:14681479
- Phpt1 (phosphohistidine phosphatase 1): (TS22, RNA in situ) PMID:14681479
- Pigf: (TS22, RNA in situ) PMID:14681479
- Pigo: (TS22, RNA in situ) PMID:14681479
- Pigq: (TS22, RNA in situ) PMID:14681479
- Pigs: (TS22, RNA in situ) PMID:14681479
- Pigv: (TS22, RNA in situ) PMID:14681479
- Pik3cd: (TS22, RNA in situ) PMID:14681479
- Pik3cg: (TS22, RNA in situ) PMID:14681479
- Pik3r1: (TS22, RNA in situ) PMID:14681479
- Pip4k2a: (TS22, RNA in situ) PMID:14681479
- Pip5k1a: (TS22, RNA in situ) PMID:14681479
- Pisd: (TS22, RNA in situ) PMID:14681479
- Pklr: (TS22, RNA in situ) PMID:14681479
- Pkm: (TS22, RNA in situ) PMID:14681479
- Pla2g12a (phospholipase A2, group XIIA): (TS22, RNA in situ) PMID:14681479
- Pla2g4a: (TS22, RNA in situ) PMID:14681479
- Pla2g4e: (TS22, RNA in situ) PMID:14681479
- Plcb1: (TS22, RNA in situ) PMID:14681479
- Plcb3: (TS22, RNA in situ) PMID:14681479
- Plcb4: (TS22, RNA in situ) PMID:14681479
- Plcd1: (TS22, RNA in situ) PMID:14681479
- Plcd3 (phospholipase C, delta 3): (TS22, RNA in situ) PMID:14681479
- Plcg1: (TS22, RNA in situ) PMID:14681479
- Plcg2: (TS22, RNA in situ) PMID:14681479
- Plcl2: (TS22, RNA in situ) PMID:14681479
- Pld1 (phospholipase D1): (TS22, RNA in situ) PMID:14681479
- Plk1: (TS22, RNA in situ) PMID:14681479
- Plod2: (TS22, RNA in situ) PMID:14681479
- Plpp1: (TS22, RNA in situ) PMID:14681479
- Plxnb1: (TS22, RNA in situ) PMID:14681479
- Pmel: (TS22, RNA in situ) PMID:14681479
- Pmm2: (TS22, RNA in situ) PMID:14681479
- Pnp: (TS22, RNA in situ) PMID:14681479
- Pnpo: (TS22, RNA in situ) PMID:14681479
- Pnrc1: (TS22, RNA in situ) PMID:14681479
- Pola2: (TS22, RNA in situ) PMID:14681479
- Pold1: (TS22, RNA in situ) PMID:14681479
- Pold3: (TS22, RNA in situ) PMID:14681479
- Pole3: (TS22, RNA in situ) PMID:14681479
- Pole4: (TS22, RNA in situ) PMID:14681479
- Polr1a: (TS22, RNA in situ) PMID:14681479
- Polr1c: (TS22, RNA in situ) PMID:14681479
- Polr1d: (TS22, RNA in situ) PMID:14681479
- Polr2a: (TS22, RNA in situ) PMID:14681479
- Polr2b: (TS22, RNA in situ) PMID:14681479
- Polr2g: (TS22, RNA in situ) PMID:14681479
- Polr2h: (TS22, RNA in situ) PMID:14681479
- Polr2i: (TS22, RNA in situ) PMID:14681479
- Polr2j: (TS22, RNA in situ) PMID:14681479
- Polr2l: (TS22, RNA in situ) PMID:14681479
- Polr3e: (TS22, RNA in situ) PMID:14681479
- Polr3h (polymerase (RNA) III (DNA directed) polypeptide H): (TS22, RNA in situ) PMID:14681479
- Por: (TS22, RNA in situ) PMID:14681479
- Pou3f1: (TS22, RNA in situ) PMID:14681479
- Ppa1: (TS22, RNA in situ) PMID:14681479
- Ppat: (TS22, RNA in situ) PMID:14681479
- Ppcdc: (TS22, RNA in situ) PMID:14681479
- Ppp2ca: (TS22, RNA in situ) PMID:14681479
- Ppt1: (TS22, RNA in situ) PMID:14681479
- Prc1: (TS22, RNA in situ) PMID:14681479
- Prdx1: (TS22, RNA in situ) PMID:14681479
- Prdx3: (TS22, RNA in situ) PMID:14681479
- Prdx6: (TS22, RNA in situ) PMID:14681479
- Prdx6b: (TS22, RNA in situ) PMID:14681479
- Prim1: (TS22, RNA in situ) PMID:14681479
- Prim2 (DNA primase, p58 subunit): (TS22, RNA in situ) PMID:14681479
- Prkaca (protein kinase, cAMP dependent, catalytic, alpha): (TS22, RNA in situ) PMID:14681479
- Prkag2: (TS22, RNA in situ) PMID:14681479
- Prkca: (TS22, RNA in situ) PMID:14681479
- Prkra: (TS21, RT-PCR) PMID:29467169; (TS21, western) PMID:29467169
- Prmt2: (TS22, RNA in situ) PMID:14681479
- Prox1: (TS22, immunohistochemistry) PMID:27623309; (TS20, immunohistochemistry) PMID:27623309
- Prpf40a: (TS22, RNA in situ) PMID:14681479
- Prrx1: (TS22, RNA in situ) PMID:14681479
- Prrx2: (TS22, RNA in situ) PMID:14681479
- Psap: (TS22, RNA in situ) PMID:14681479
- Psat1 (phosphoserine aminotransferase 1): (TS22, RNA in situ) PMID:14681479
- Psmc3: (TS22, RNA in situ) PMID:14681479
- Ptbp2: (TS22, RNA in situ) PMID:14681479
- Ptdss2: (TS22, RNA in situ) PMID:14681479
- Ptgs1: (TS22, RNA in situ) PMID:14681479
- Ptprc: (TS21, immunohistochemistry) PMID:32878924
- Ptprd: (TS22, RNA in situ) PMID:14681479
- Ptprm (protein tyrosine phosphatase receptor type M): (TS22, RNA in situ) PMID:14681479
- Pura: (TS22, RNA in situ) PMID:14681479
- Pygl: (TS22, RNA in situ) PMID:14681479
- Qars1: (TS22, RNA in situ) PMID:14681479
- Qdpr: (TS22, RNA in situ) PMID:14681479
- Rad21: (TS22, RNA in situ) PMID:14681479
- Rad54b: (TS22, RNA in situ) PMID:14681479
- Rars1: (TS22, RNA in situ) PMID:14681479
- Rars2: (TS22, RNA in situ) PMID:14681479
- Rbm4: (TS22, RNA in situ) PMID:14681479
- Rcan1: (TS22, RNA in situ) PMID:14681479
- Rdh10 (retinol dehydrogenase 10 (all-trans)): (TS22, RNA in situ) PMID:14681479
- Rdh13: (TS22, RNA in situ) PMID:14681479
- Rec8: (TS22, RNA in situ) PMID:14681479
- Reln: (TS22, RNA in situ) PMID:14681479
- Rfx7: (TS22, RNA in situ) PMID:14681479
- Rhox6: (TS22, RNA in situ) PMID:14681479
- Rnaset2a: (TS22, RNA in situ) PMID:14681479
- Rnaset2b: (TS22, RNA in situ) PMID:14681479
- Rnf128 (ring finger protein 128): (TS22, RNA in situ) PMID:14681479
- Rnf149: (TS22, RNA in situ) PMID:14681479
- Rora: (TS22, RNA in situ) PMID:14681479
- Rpe: (TS22, RNA in situ) PMID:14681479
- Rpn1: (TS22, RNA in situ) PMID:14681479
- Rpp14: (TS22, RNA in situ) PMID:14681479
- Rrm1: (TS22, RNA in situ) PMID:14681479
- Rrm2: (TS22, RNA in situ) PMID:14681479
- Rrm2b (ribonucleotide reductase M2 B (TP53 inducible)): (TS22, RNA in situ) PMID:14681479
- Runx1: (TS22, RNA in situ) PMID:14681479
- Runx1t1: (TS22, RNA in situ) PMID:14681479
- Runx3: (TS22, RNA in situ) PMID:14681479
- Ryk (receptor-like tyrosine kinase): (TS22, RNA in situ) PMID:14681479
- S100a10: (TS22, RNA in situ) PMID:14681479
- Sars2: (TS22, RNA in situ) PMID:14681479
- Sat1: (TS22, RNA in situ) PMID:14681479
- Satb1: (TS22, RNA in situ) PMID:14681479
- Scaf4: (TS22, RNA in situ) PMID:14681479
- Scd2: (TS22, RNA in situ) PMID:14681479
- Sdha: (TS22, RNA in situ) PMID:14681479
- Sdhb: (TS22, RNA in situ) PMID:14681479
- Sdhc (succinate dehydrogenase complex, subunit C, integral membrane protein): (TS22, RNA in situ) PMID:14681479
- Sdhd: (TS22, RNA in situ) PMID:14681479
- Sec11a: (TS22, RNA in situ) PMID:14681479
- Sec11c: (TS22, RNA in situ) PMID:14681479
- Sem1: (TS22, RNA in situ) PMID:14681479
- Sema3a (sema domain, immunoglobulin domain (Ig), short basic domain, secreted, (semaphorin) 3A): (TS22, RNA in situ) PMID:14681479
- Sema5a: (TS22, RNA in situ) PMID:14681479
- Sema7a: (TS22, RNA in situ) PMID:14681479
- Sephs2: (TS22, RNA in situ) PMID:14681479
- Septin7: (TS22, RNA in situ) PMID:14681479
- Setd5: (TS22, RNA in situ) PMID:14681479
- Setmar: (TS22, RNA in situ) PMID:14681479
- Sfn: (TS22, RNA in situ) PMID:14681479
- Sgk3: (TS22, RNA in situ) PMID:14681479
- Sgo1: (TS22, RNA in situ) PMID:14681479
- Sgpl1: (TS22, RNA in situ) PMID:14681479
- Sh3bgr: (TS22, RNA in situ) PMID:14681479
- Siah1b: (TS22, RNA in situ) PMID:14681479
- Sik1 (salt inducible kinase 1): (TS22, RNA in situ) PMID:14681479
- Six2 (sine oculis-related homeobox 2): (TS22, RNA in situ) PMID:14681479
- Sla: (TS22, RNA in situ) PMID:14681479
- Slc13a1: (TS22, RNA in situ) PMID:14681479
- Slc16a7: (TS22, RNA in situ) PMID:14681479
- Slc18a2: (TS22, RNA in situ) PMID:14681479
- Slc19a1: (TS22, RNA in situ) PMID:14681479
- Slc1a5: (TS22, RNA in situ) PMID:14681479
- Slc22a13: (TS22, RNA in situ) PMID:14681479
- Slc22a17: (TS22, RNA in situ) PMID:14681479
- Slc25a3: (TS22, RNA in situ) PMID:14681479
- Slc25a45: (TS22, RNA in situ) PMID:14681479
- Slc26a7: (TS22, RNA in situ) PMID:14681479
- Slc27a3: (TS22, RNA in situ) PMID:14681479
- Slc28a1: (TS22, RNA in situ) PMID:14681479
- Slc35b4: (TS22, RNA in situ) PMID:14681479
- Slc35c1: (TS22, RNA in situ) PMID:14681479
- Slc35f2: (TS22, RNA in situ) PMID:14681479
- Slc36a2: (TS22, RNA in situ) PMID:14681479
- Slc38a10: (TS22, RNA in situ) PMID:14681479
- Slc39a1: (TS22, RNA in situ) PMID:14681479
- Slc41a3: (TS22, RNA in situ) PMID:14681479
- Slc45a3: (TS22, RNA in situ) PMID:14681479
- Slc5a3: (TS22, RNA in situ) PMID:14681479
- Slc6a8: (TS22, RNA in situ) PMID:14681479
- Slc9a9: (TS22, RNA in situ) PMID:14681479
- Slfn3: (TS22, RNA in situ) PMID:14681479
- Slit2: (TS22, RNA in situ) PMID:14681479
- Smad5: (TS22, RNA in situ) PMID:14681479
- Smarca4: (TS22, RNA in situ) PMID:14681479
- Smarca5: (TS22, RNA in situ) PMID:14681479
- Smc1a (structural maintenance of chromosomes 1A): (TS22, RNA in situ) PMID:14681479
- Smc2 (structural maintenance of chromosomes 2): (TS22, RNA in situ) PMID:14681479
- Smc3: (TS22, RNA in situ) PMID:14681479
- Smc4: (TS22, RNA in situ) PMID:14681479
- Smim11: (TS22, RNA in situ) PMID:14681479
- Smpd2: (TS22, RNA in situ) PMID:14681479
- Smpd4 (sphingomyelin phosphodiesterase 4): (TS22, RNA in situ) PMID:14681479
- Snhg8: (TS22, RNA in situ) PMID:14681479
- Snw1 (SNW domain containing 1): (TS22, RNA in situ) PMID:14681479
- Snx30: (TS22, RNA in situ) PMID:14681479
- Sod1: (TS22, RNA in situ) PMID:14681479
- Sod2: (TS22, RNA in situ) PMID:14681479
- Son (Son DNA binding protein): (TS22, RNA in situ) PMID:14681479
- Sord: (TS22, RNA in situ) PMID:14681479
- Sox11: (TS22, RNA in situ) PMID:14681479
- Sox4: (TS22, RNA in situ) PMID:14681479
- Sox5: (TS22, RNA in situ) PMID:14681479
- Sox9: (TS22, RNA in situ) PMID:14681479
- Spag5: (TS22, RNA in situ) PMID:14681479
- Spast: (TS22, RNA in situ) PMID:14681479
- Spcs1: (TS22, RNA in situ) PMID:14681479
- Spcs2: (TS22, RNA in situ) PMID:14681479
- Spi1: (TS22, RNA in situ) PMID:14681479
- Sprr1a: (TS22, RNA in situ) PMID:14681479
- Sptlc2: (TS22, RNA in situ) PMID:14681479
- Sptlc3: (TS22, RNA in situ) PMID:14681479
- Srebf1: (TS22, RNA in situ) PMID:14681479
- Srm: (TS22, RNA in situ) PMID:14681479
- Srpk1: (TS22, RNA in situ) PMID:14681479
- St3gal1: (TS22, RNA in situ) PMID:14681479
- St3gal4: (TS22, RNA in situ) PMID:14681479
- St6galnac4: (TS22, RNA in situ) PMID:14681479
- Stat5a: (TS22, RNA in situ) PMID:14681479
- Stil: (TS22, RNA in situ) PMID:14681479
- Stk25 (serine/threonine kinase 25 (yeast)): (TS22, RNA in situ) PMID:14681479
- Stk26: (TS22, RNA in situ) PMID:14681479
- Stk38: (TS22, RNA in situ) PMID:14681479
- Stmn3: (TS22, RNA in situ) PMID:14681479
- Sucla2: (TS22, RNA in situ) PMID:14681479
- Suclg1: (TS22, RNA in situ) PMID:14681479
- Suclg2: (TS22, RNA in situ) PMID:14681479
- Supt16: (TS22, RNA in situ) PMID:14681479
- Suv39h1: (TS22, RNA in situ) PMID:14681479
- Suv39h2: (TS22, RNA in situ) PMID:14681479
- Sv2b (synaptic vesicle glycoprotein 2b): (TS22, RNA in situ) PMID:14681479
- Syncrip: (TS22, RNA in situ) PMID:14681479
- Syne2: (TS22, RNA in situ) PMID:14681479
- Syt13: (TS22, RNA in situ) PMID:14681479
- Syt6: (TS22, RNA in situ) PMID:14681479
- Tab2: (TS22, RNA in situ) PMID:14681479
- Taf1d: (TS22, RNA in situ) PMID:14681479
- Taldo1: (TS22, RNA in situ) PMID:14681479
- Tap2: (TS22, RNA in situ) PMID:14681479
- Tars1: (TS22, RNA in situ) PMID:14681479
- Tars3: (TS22, RNA in situ) PMID:14681479
- Tbk1: (TS22, RNA in situ) PMID:14681479
- Tcf12: (TS22, RNA in situ) PMID:14681479
- Tcf4: (TS22, RNA in situ) PMID:14681479
- Tcf7: (TS27, RNA in situ) PMID:8223271; (TS22, RNA in situ) PMID:14681479
- Tcf7l1: (TS22, RNA in situ) PMID:14681479
- Tcf7l2: (TS22, RNA in situ) PMID:14681479
- Tecr (trans-2,3-enoyl-CoA reductase): (TS22, RNA in situ) PMID:14681479
- Tenm1 (teneurin transmembrane protein 1): (TS22, RNA in situ) PMID:14681479
- Tenm3 (teneurin transmembrane protein 3): (TS22, RNA in situ) PMID:14681479
- Tgfbr1: (TS22, RNA in situ) PMID:14681479
- Tgif2: (TS22, RNA in situ) PMID:14681479
- Tgtp1: (TS22, RNA in situ) PMID:14681479
- Tgtp2: (TS22, RNA in situ) PMID:14681479
- Thra: (TS22, RNA in situ) PMID:14681479
- Thrsp: (TS22, RNA in situ) PMID:14681479
- Tk1: (TS22, RNA in situ) PMID:14681479
- Tkt: (TS22, RNA in situ) PMID:14681479
- Tle1: (TS22, RNA in situ) PMID:14681479
- Tle2: (TS22, RNA in situ) PMID:14681479
- Tle3: (TS22, RNA in situ) PMID:14681479
- Tle5: (TS22, RNA in situ) PMID:14681479
- Tlx1: (TS22, RNA in situ) PMID:14681479
- Tmeff1: (TS22, RNA in situ) PMID:14681479
- Tmem131l: (TS22, RNA in situ) PMID:14681479
- Tmem176b: (TS22, RNA in situ) PMID:14681479
- Tmem50b: (TS22, RNA in situ) PMID:14681479
- Tmod3: (TS22, RNA in situ) PMID:14681479
- Tmpo: (TS22, RNA in situ) PMID:14681479
- Tnfsf11 (tumor necrosis factor (ligand) superfamily, member 11): (TS23, immunohistochemistry) PMID:22354913
- Tnrc6a: (TS22, RNA in situ) PMID:14681479
- Tomm70a: (TS22, RNA in situ) PMID:14681479
- Top2a: (TS22, RNA in situ) PMID:14681479
- Tpi1: (TS22, RNA in situ) PMID:14681479
- Traf4: (TS22, RNA in situ) PMID:14681479
- Trappc10: (TS22, RNA in situ) PMID:14681479
- Trim25: (TS22, RNA in situ) PMID:14681479
- Trip13: (TS22, RNA in situ) PMID:14681479
- Trit1: (TS22, RNA in situ) PMID:14681479
- Trp53inp1: (TS22, RNA in situ) PMID:14681479
- Trpm2: (TS22, RNA in situ) PMID:14681479
- Tsc22d1: (TS22, RNA in situ) PMID:14681479
- Tspo: (TS22, RNA in situ) PMID:14681479
- Tst: (TS22, RNA in situ) PMID:14681479
- Ttc3: (TS22, RNA in situ) PMID:14681479
- Tubb4a: (TS22, RNA in situ) PMID:14681479
- Twf1: (TS22, RNA in situ) PMID:14681479
- Txnip: (TS22, RNA in situ) PMID:14681479
- Txnrd1: (TS22, RNA in situ) PMID:14681479
- Tyms: (TS22, RNA in situ) PMID:14681479
- Ube2k: (TS22, RNA in situ) PMID:14681479
- Ube3b: (TS22, RNA in situ) PMID:14681479
- Ube3c: (TS22, RNA in situ) PMID:14681479
- Ube4b: (TS22, RNA in situ) PMID:14681479
- Ubr4: (TS22, RNA in situ) PMID:14681479
- Uck2: (TS22, RNA in situ) PMID:14681479
- Ucp2: (TS22, RNA in situ) PMID:14681479
- Ugdh: (TS22, RNA in situ) PMID:14681479
- Ugp2: (TS22, RNA in situ) PMID:14681479
- Uqcr10: (TS22, RNA in situ) PMID:14681479
- Uqcr11: (TS22, RNA in situ) PMID:14681479
- Uqcrb (ubiquinol-cytochrome c reductase binding protein): (TS22, RNA in situ) PMID:14681479
- Uqcrc1: (TS22, RNA in situ) PMID:14681479
- Uqcrc2: (TS22, RNA in situ) PMID:14681479
- Uqcrfs1: (TS22, RNA in situ) PMID:14681479
- Uqcrh: (TS22, RNA in situ) PMID:14681479
- Uqcrq: (TS22, RNA in situ) PMID:14681479
- Urod: (TS22, RNA in situ) PMID:14681479
- Usp16: (TS22, RNA in situ) PMID:14681479
- Vars1: (TS22, RNA in situ) PMID:14681479
- Vcam1: (TS24, immunohistochemistry) PMID:17628549; (TS26, immunohistochemistry) PMID:32553167; 1 more
- Vdac2: (TS22, RNA in situ) PMID:14681479
- Vegfc: (TS22, knock-in reporter) PMID:27623309; (TS20, knock-in reporter) PMID:27623309
- Vim: (TS22, RNA in situ) PMID:14681479
- Wapl: (TS22, RNA in situ) PMID:14681479
- Wnk1: (TS22, RNA in situ) PMID:14681479
- Wnt4: (TS22, RNA in situ) PMID:14681479
- Wt1: (TS22, RNA in situ) PMID:14681479
- Xpo1: (TS22, RNA in situ) PMID:14681479
- Yars1: (TS22, RNA in situ) PMID:14681479
- Yars2: (TS22, RNA in situ) PMID:14681479
- Ywhae: (TS22, RNA in situ) PMID:14681479
- Ywhag: (TS22, RNA in situ) PMID:14681479
- Ywhah: (TS22, RNA in situ) PMID:14681479
- Zbtb16: (TS22, RNA in situ) PMID:14681479
- Zeb2: (TS22, RNA in situ) PMID:14681479
- Zfand5 (zinc finger, AN1-type domain 5): (TS22, RNA in situ) PMID:14681479
- Zfp503: (TS22, RNA in situ) PMID:14681479
- Zfp516: (TS22, RNA in situ) PMID:14681479
- Zfp788: (TS22, RNA in situ) PMID:14681479

Structure: hemolymphoid system
Identifier: EMAPA:18765
Parent terms: is a organ system
Child terms with annotated genes: thymus primordium (2217); lymphatic system (322); spleen primordium (459); hemolymphoid system gland (4208); spleen (3443); thymus (2807); hematopoietic system (798); lymph node (755)
